Organism: Mus musculus
Source: MSigDB 2026.2.Mm, GO biological process

Members (10):
Actn3, Casq1, Dag1, Dmd, Fbxo32, Hdac4, Myog, Pik3ca, Scn5a, Trim63

Set: GOBP_RESPONSE_TO_MUSCLE_INACTIVITY
response to muscle inactivity
Exact source: GO:0014870
